Organism: Homo sapiens
Source: Gene Ontology annotations
Aspect: biological process
Evidence codes: IEA electronic annotation

Genes annotated directly (1):
- CALHM5 (calcium homeostasis modulator family member 5): involved in, IEA

GO term: regulation of artery smooth muscle contraction
Any process that modulates the frequency, rate or extent of artery smooth muscle contraction.
Identifier: GO:1905654
Parent terms: is a regulation of vascular associated smooth muscle contraction
Regulates: regulates artery smooth muscle contraction
